Organism: Homo sapiens
Source: CellMarker 2.0
Tissue: Liver
Condition: normal

Marker genes (9):
- CCR7 (C-C motif chemokine receptor 7): experiment (PMID 32351704)
- LEF1 (lymphoid enhancer binding factor 1): experiment (PMID 32351704)
- MAL (mal, T cell differentiation protein (MAL blood group)): experiment (PMID 32351704)
- MYC (MYC proto-oncogene, bHLH transcription factor): experiment (PMID 32351704)
- NOSIP (nitric oxide synthase interacting protein): experiment (PMID 32351704)
- SELL (selectin L): experiment (PMID 32351704)
- SOCS3 (suppressor of cytokine signaling 3): experiment (PMID 32351704)
- TCF7 (transcription factor 7): experiment (PMID 32351704)
- TSHZ2 (teashirt zinc finger homeobox 2): experiment (PMID 32351704)

Cell type: Central memory CD4+ T cell, Liver
Cell Ontology: CL:0001087
Papers: Single-cell RNA sequencing reveals the heterogeneity of liver-resident immune cells in human. Cell discovery 2020 (PMID 32351704)
